Organism: Mus musculus
Source: miEAA, miRWalk GO mature

microRNAs (6):
- mmu-miR-19b-3p
- mmu-miR-9-5p
- mmu-miR-223-3p
- mmu-miR-301b-3p
- mmu-miR-24-3p
- mmu-miR-362-5p

microRNA set: GO0021756 striatum development
